# pseudohypoparathyroidism type 1B

Organism: Xenopus tropicalis
Source: Alliance of Genome Resources disease annotations
Evidence codes: IEA electronic annotation

A pseudohypoparathyroidism characterized by isolated renal parathyroid hormone (PTH) resistance resulting in hypocalcemia, hyperphosphatemia and elevated PTH levels that has material basis in mutations that alter the methylation pattern of GNAS on 20q13.32. Mutations in GNAS, GNAS-AS1, and STX16 have been shown to alter the methylation pattern of GNAS.

Associated genes (1):
- stx16 (syntaxin 16): implicated via orthology, IEA based on STX16 (Hsa)

Identifier: DOID:0080222
Synonyms: PHD1b; PHD Ib; PHP1B; PHP IB; pseudohypoparathyroidism type IB
Parent terms: is a pseudohypoparathyroidism
